GO term: purine nucleoside transmembrane transport
Species: Mus musculus
Database: Gene Ontology annotations
Description: The process in which a purine nucleoside is transported across a membrane. A purine nucleoside is a purine base covalently bonded to a ribose or deoxyribose sugar.
Identifier: GO:0015860
Synonyms: purine nucleoside membrane transport
Parent terms: is a purine-containing compound transmembrane transport; is a nucleoside transmembrane transport
Aspect: biological process
Evidence codes: IBA biological aspect of ancestor; IDA direct assay; IEA electronic annotation; IGI genetic interaction; IMP mutant phenotype; ISO sequence orthology; TAS traceable author statement

Genes annotated directly (6):
- Slc25a26 (solute carrier family 25 (mitochondrial carrier, phosphate carrier), member 26): involved in, IEA
- Slc28a2 (solute carrier family 28 (sodium-coupled nucleoside transporter), member 2): acts upstream of or within, TAS PMID:10721696 | involved in, ISO
- Slc28a2b (solute carrier family 28 member 2b): involved in, ISO
- Slc28a3 (solute carrier family 28 (sodium-coupled nucleoside transporter), member 3): acts upstream of or within, IDA PMID:11032837 | involved in, IBA
- Slc29a1 (solute carrier family 29 (nucleoside transporters), member 1): involved in, IMP (has input adenosine; occurs in striatum; has target start location external side of plasma membrane; has target end location cytoplasmic side of plasma membrane) PMID:28069792; IEA; ISO
- Slc29a2 (solute carrier family 29 (nucleoside transporters), member 2): involved in, IGI with Slc29a1 (has input adenosine; occurs in striatum; has target start location external side of plasma membrane; has target end location cytoplasmic side of plasma membrane) PMID:28069792; IEA; ISO
